Structure: germ band
Organism: Drosophila melanogaster
Source: Alliance of Genome Resources curated wild-type expression
Further genes annotated only to more specific terms: 1114
Embryonic collection of cells that will give rise to the metameric regions of the embryo, comprising precursors of the gnathal, thoracic and abdominal segments (Campos-Ortega and Hartenstein, 1997).
Identifier: FBbt:00000102
Parent terms: is a developing embryonic structure
Child terms with annotated genes: trunk mesoderm (1125)

Genes expressed here (41):
- Adar (Adenosine deaminase acting on RNA): (embryonic stage 8, RNA in situ) PMID:19720447; (embryonic stage 6, RNA in situ) PMID:19720447; 1 more
- Adh (Alcohol dehydrogenase): (embryonic stage 8, RNA in situ) PMID:12622732; (embryonic stage 13, RNA in situ) PMID:12622732; 10 more
- alphaTub67C (alpha-Tubulin at 67C): (embryonic stage 6, in situ reporter) PMID:17457927; (embryonic stage 8, in situ reporter) PMID:17457927; 1 more
- Antp (Antennapedia): (embryonic stage 11, RNA in situ) PMID:22393361
- Axud1 (AXIN1 up-regulated 1): (embryonic stage 7, RNA in situ) PMID:19084594
- cad (caudal): (extended germ band stage, immunohistochemistry) PMID:2878369
- CaMKII (Calcium/calmodulin-dependent protein kinase II): (embryonic stage 8, RNA in situ) PMID:10403830; (embryonic stage 10, RNA in situ) PMID:10403830; 3 more
- CASK (CASK): (embryonic stage 11, immunohistochemistry) PMID:11409895; (embryonic stage 12, immunohistochemistry) PMID:11409895; 4 more
- Dgkepsilon (Diacyl glycerol kinase epsilon): (embryonic stage 6, RNA in situ) PMID:11336805
- dpp (decapentaplegic): (embryonic stage 9, RNA in situ) PMID:8167377; (embryonic stage 8, RNA in situ) PMID:8167377
- esc (extra sexcombs): (embryonic stage 13, RNA in situ) PMID:7577677; (embryonic stage 9, RNA in situ) PMID:7577677; 7 more
- Hmx (H6-like-homeobox): (embryonic stage 13, RNA in situ) PMID:11091080
- Inx2 (Innexin 2): (embryonic stage 8, RNA in situ) PMID:10352230
- ko (knockout): (embryonic stage 11, RNA in situ) PMID:9311990
- mam (mastermind): (extended germ band stage, RNA in situ) PMID:8919747
- mars (mars): (embryonic stage 9, RNA in situ) PMID:15261830; (embryonic stage 7, RNA in situ) PMID:15261830; 5 more
- mir-iab-4 (mir-iab-4 stem loop): (embryonic stage 11, RNA in situ) PMID:22393361
- oaf (out at first): (embryonic stage 13, in situ reporter) PMID:7768442; (embryonic stage 12, in situ reporter) PMID:7768442; 1 more
- ogre (optic ganglion reduced): (embryonic stage 8, RNA in situ) PMID:10352230
- ORMDL (Orosomucoid 1-like): (embryonic stage 12, RNA in situ) PMID:12093374; (embryonic stage 11, RNA in situ) PMID:12093374
- pcm (pacman): (embryonic stage 10, RNA in situ) PMID:10349620; (embryonic stage 8, RNA in situ) PMID:10349620; 3 more
- Pdp1 (PAR-domain protein 1): (embryonic stage 11, immunohistochemistry) PMID:10926776; (embryonic stage 10, immunohistochemistry) PMID:10926776
- Pex19 (Peroxin 19): (embryonic stage 11, RNA in situ) PMID:32191843; (embryonic stage 12, RNA in situ) PMID:32191843; 2 more
- ph-d (polyhomeotic distal): (embryonic stage 10, RNA in situ) PMID:28305949; (embryonic stage 8, RNA in situ) PMID:28305949; 3 more
- ph-p (polyhomeotic proximal): (early extended germ band stage, RNA in situ) PMID:28305949; (embryonic stage 9, RNA in situ) PMID:28305949; 3 more
- PNUTS (Phosphatase 1 nuclear targeting subunit): (embryonic stage 10, RNA in situ) PMID:24204300
- prg (piragua): (embryonic stage 9, RNA in situ) PMID:28011160; (embryonic stage 10, immunohistochemistry) PMID:28011160; 4 more
- pros (prospero): (embryonic stage 10, in situ reporter) PMID:10777805
- Rab11 (Rab11): (embryonic stage 9, immunohistochemistry) PMID:19039786; (embryonic stage 8, immunohistochemistry) PMID:19039786; 3 more
- RNaseZ (Ribonuclease Z): (embryonic stage 11, in situ reporter) PMID:23867108; (embryonic stage 13, in situ reporter) PMID:23867108
- Rnp4F (RNA-binding protein 4F): (embryonic stage 10, RNA in situ) PMID:17582706; (embryonic stage 7, immunohistochemistry) PMID:17582706; 4 more
- rt (rotated abdomen): (embryonic stage 10, RNA in situ) PMID:15271988
- ry (rosy): (embryonic stage 10, RNA in situ) PMID:2612903; (embryonic stage 9, RNA in situ) PMID:2612903
- Sas10 (Something about silencing 10): (embryonic stage 10, RNA in situ) PMID:17582706
- Sirt1 (Sirtuin 1): (embryonic stage 5, immunohistochemistry) PMID:12524341; (embryonic stage 6, immunohistochemistry) PMID:12524341; 3 more
- stg (string): (embryonic stage 15, in situ reporter) PMID:10101114
- Taldo (Transaldolase): (embryonic stage 12, RNA in situ) PMID:12459274
- Tm1 (Tropomyosin 1): (embryonic stage 6, RNA in situ) PMID:7958428; (embryonic stage 10, in situ reporter) PMID:7958428; 12 more
- tw (twisted): (embryonic stage 10, RNA in situ) PMID:15271988
- woc (without children): (embryonic stage 6, RNA in situ) PMID:10993670; (embryonic stage 8, RNA in situ) PMID:10993670; 1 more
- Zasp52: (embryonic stage 12, immunohistochemistry) PMID:18166658
